Organism: Homo sapiens
Source: miRecords validated targets

Validated targets (1):
- ABCA1 (ATP binding cassette subfamily A member 1): PMID 20566875

microRNA: mmu-miR-33
